Phenotype: viability: decreased (glycerol)
Species: Saccharomyces cerevisiae S288C
Database: Saccharomyces Genome Database phenotype annotations
Parent terms: is a viability: decreased

Genes whose perturbation gives this phenotype (1):
- SOD2 (superoxide dismutase SOD2): null, classical genetics, nonfermentable carbon source, large decrease in viability after 24 hrs, and inviable after 48 hrs PMID:27584980
